Bone and Bones
Mus musculus, miEAA, miRWalk Organs mature

microRNAs (24):
- mmu-miR-34c-5p
- mmu-miR-126a-3p
- mmu-miR-145a-5p
- mmu-miR-140-5p
- mmu-miR-133a-3p
- mmu-miR-211-5p
- mmu-miR-135a-5p
- mmu-miR-199a-3p
- mmu-miR-29b-3p
- mmu-miR-34a-5p
- mmu-miR-21a-5p
- mmu-miR-23b-3p
- mmu-miR-3960
- mmu-miR-24-3p
- mmu-let-7a-5p
- mmu-miR-206-3p
- mmu-miR-370-3p
- mmu-miR-204-5p
- mmu-miR-122-5p
- mmu-miR-2861
- mmu-miR-9-5p
- mmu-miR-27b-3p
- mmu-miR-141-3p
- mmu-miR-200a-3p
